Organism: Mus musculus
Source: PathWhiz, Enrichment Map gene sets
Note: members projected from human orthologs

Genes (10):
- Anpep (alanyl aminopeptidase, membrane)
- Casp7 (caspase 7)
- Gclc (glutamate-cysteine ligase, catalytic subunit)
- Gclm (glutamate-cysteine ligase, modifier subunit)
- Ggt6 (gamma-glutamyltransferase 6)
- Gpx1 (glutathione peroxidase 1)
- Gsr (glutathione reductase)
- Gss (glutathione synthetase)
- Gsto2 (glutathione S-transferase omega 2)
- Oplah (5-oxoprolinase (ATP-hydrolysing))

Pathway: Glutathione Synthetase Deficiency
Identifier: PW000073
